CIC (capicua transcriptional repressor)
Homo sapiens, ChEA3 tissue library, colon

Content: genes co-expressed with the factor in samples of this tissue

Co-expressed genes (300):
FBRS, PRR12, HDAC7, KMT2B, RELA, ULK1, SIN3B, IQSEC1, PLEKHM2, PACS1, NOTCH1, MYO9B, BRD4, PRKACA, PBX2, SEPTIN9, PPP6R1, TBC1D25, PNPLA6, MLLT1, INPPL1, GRAMD1A, SYNGAP1, MAP3K3, LDB1,
CRTC1, EML3, DENND4B, ATXN2L, FZR1, NCOR2, SKI, PHF1, SETD1B, MAP3K10, TGFB1, TYK2, ZDHHC8, WBP2, SGSM2, WIZ, TNK2, MGRN1, PLCG1, SF1, CSNK1G2, CLCN7, PRRC2A, MXD4, GNAI2,
MAP3K11, CAMTA2, PRR14, RGL2, ATN1, TRIM8, BICRA, MBD6, ZYX, FLYWCH1, SETD1A, WDTC1, RFX1, PHC2, OTUD5, BAG6, REXO1, RARA, TBKBP1, AMDHD2, RNF44, PRKD2, FBRSL1, NFKB2, CNOT3,
ATP13A1, RNF31, UBXN6, ZNF512B, TMEM259, TUBGCP6, GIGYF1, FLOT2, PIP5K1C, STRN4, PLPPR2, DGKZ, MAU2, PHF2, CABIN1, PHC1, RAPGEF1, MRTFA, KDM2A, USF2, KRABD3, RASA3, PPP1R18, PREX1, RIPOR1,
SBF1, FLII, SUN2, CRTC3, BTBD2, ATP8B2, PTOV1, LRCH4, PITPNM2, SIPA1, DENND5A, GRINA, LTBP3, MBOAT7, ZNF865, CLASRP, AHDC1, AKAP17A, ARHGEF1, PRRC2B, USP20, CRTC2, ZMIZ2, TTYH3, ADAMTS10,
ZNF592, KIF21B, STAT5B, ACAP3, LMF2, FURIN, RNPEPL1, SNRNP70, SH3TC1, PLEKHO2, MAP2K7, DLG4, MLLT6, TMC6, RAI1, TBC1D10B, NISCH, MMP17, ZNF276, HCFC1, CSK, SNN, ORAI1, SF3A1, ZNF362,
AP2A1, RHBDF2, ITPKB, CREBBP, DENND3, ADD1, NFATC1, MARK4, PCNX3, GABBR1, ERF, RAB11FIP3, ARAP1, MED12, KDM4B, RALGDS, ABCA7, PPP1R12C, AMPD2, SLC38A10, MAN2A2, ANO8, ATXN7L3, GDI1, MED15,
CASC3, STK10, LENG8, APBB1, ZNF467, SSBP4, SEC14L1, CHD3, TAF1C, SEPTIN6, POFUT2, GIT1, UPF1, RASAL3, PPP6R2, OGFR, LZTR1, CNN2, ANKRD13D, MOB3A, SLC44A2, CROCC, NLRP1, SH2D3C, FHIP2B,
RP11-206L10.2, APBA2, PHF21A, ETS1, RIN3, SUFU, CMTR1, SCNN1D, WWC3, VAMP2, AP2A2, MAML1, ABHD17A, AP5B1, SYMPK, ARRDC2, FLOT1, COTL1, PIEZO1, XPO6, TLE5, DYSF, POLG, EVI5L, ARHGAP4,
HHEX, CARD11, FAM219A, ZFP36L1, CLSTN3, MSN, PPM1F, PKN1, TSC2, DEF8, FYN, MSL1, ZNF316, FAM89B, MAPK8IP3, AGAP2, ITPRIP, ZSWIM8, NOP53, GIMAP1-GIMAP5, NPRL3, DBNL, RELB, NBEAL2, CPSF1,
MADD, COL18A1, SCARF1, GIMAP6, CCM2, ARHGDIA, ZNF76, SH3GL1, C11orf68, MFNG, PCBP1, ARID1A, RAB35, HSF1, ANKRD52, KLF2, MNT, EHBP1L1, GNB2, FAM193B, ZFAND3, PPP1R9B, PGS1, MAPK11, TCEA2,
TRIB2, RXRB, FMNL3, TBC1D17, ARHGAP45, SRF, STAT5A, SRCAP, MEGF8, EVL, DVL3, CORO7, PPM1M, ANAPC2, MAP7D1, CARMIL2, HDAC10, DMTN, RXRA, TLN1, SLC39A13, RERE, MAP4K2, GRK2, RASSF1
